Organism: Mus musculus
Source: Alliance of Genome Resources curated wild-type expression
Aspect: anatomical structure

Genes expressed here (12):
- Ahnak (AHNAK nucleoprotein): (TS13, RNA in situ) PMID:11284963
- Esr2 (estrogen receptor 2 (beta)): (TS17, RNA in situ) PMID:10330493
- Isl1 (ISL1 transcription factor, LIM/homeodomain): (TS17, immunohistochemistry) PMID:22826212
- Myl7 (myosin, light polypeptide 7, regulatory): (TS17, immunohistochemistry) PMID:22826212
- Nkx2-5 (NK2 homeobox 5): (TS17, immunohistochemistry) PMID:22826212
- Postn (periostin, osteoblast specific factor): (TS22, RNA in situ) PMID:15907457
- Prrx1 (paired related homeobox 1): (TS25, RNA in situ) PMID:7577675
- Prrx2 (paired related homeobox 2): (TS25, RNA in situ) PMID:7577675
- Tgfb1 (transforming growth factor, beta 1): (TS14, RNA in situ) PMID:7485998
- Tgfbi (transforming growth factor, beta induced): (TS22, RNA in situ) PMID:15907457
- Vim (vimentin): (TS28, immunohistochemistry) PMID:28196902; (TS22, immunohistochemistry) PMID:28196902; 1 more
- Wt1 (WT1 transcription factor): (TS20, immunohistochemistry) PMID:20658695; (TS21, immunohistochemistry) PMID:20658695

Further genes annotated to more specific terms (22):
Acta2, Arid3b, Atp2a2, Bmp6, Casp3, Cxcl2, Cxcr2, Dhrs7, Esrra, Fn1, Hapln1, Lmo7, Lrp4, Map3k5, Pitx2, Plpp3, Popdc2, Pou5f1, Slc8a1, Tgfb2, Ugdh, Vcan

Structure: heart mesentery
Identifier: EMAPA:16212
Parent terms: part of heart
Child terms with annotated genes: dorsal mesocardium (24)
